# polychlorinated

Organism: Homo sapiens
Source: Harmonizome dataset GeneRIF Biological Term Annotations
Set type: biological term
Association: gene-biological term associations from literature-supported statements describing functions of genes
Measurement: association by literature curation

Genes (10):
- CYP1A2 (cytochrome P450 family 1 subfamily A member 2)
- SULT2A1 (sulfotransferase family 2A member 1)
- THRB (thyroid hormone receptor beta)
- GSTM1 (glutathione S-transferase mu 1)
- ABCB1 (ATP binding cassette subfamily B member 1)
- RXRB (retinoid X receptor beta)
- CYP1A1 (cytochrome P450 family 1 subfamily A member 1)
- CYP1B1 (cytochrome P450 family 1 subfamily B member 1)
- GSTP1 (glutathione S-transferase pi 1)
- CXCL8 (C-X-C motif chemokine ligand 8)
